ENO1 (enolase 1)
Homo sapiens, TFLink, small-scale evidence

Targets (4):
- HSD3B2 (hydroxy-delta-5-steroid dehydrogenase, 3 beta- and steroid delta-isomerase 2): inferred by curator [TRRUST]; PMID 29087512, 15642786
- MYC (MYC proto-oncogene, bHLH transcription factor): inferred by curator [TRRUST]; PMID 7880838, 20412594, 9119380, 10528225, 10681589, 18490439 and 2 more
- MYCN (MYCN proto-oncogene, bHLH transcription factor): inferred by curator [TRRUST]; PMID 15382088, 29087512
- PTGS2 (prostaglandin-endoperoxide synthase 2): inferred by curator [TRRUST]; PMID 19846662, 29087512
